Organism: Rattus norvegicus
Source: Gene Ontology annotations
Aspect: cellular component
Evidence codes: IDA direct assay

Genes annotated directly (2):
- Chrna7 (cholinergic receptor nicotinic alpha 7 subunit): is active in, IDA (part of hippocampal formation) PMID:11588172
- Clstn1 (calsyntenin 1): is active in, IDA (part of glutamatergic synapse; part of hippocampal formation) PMID:11161476

GO term: spine apparatus membrane
The lipid bilayer surrounding the spine apparatus.
Identifier: GO:0098897
Parent terms: is a bounding membrane of organelle; part of spine apparatus
